# transcription factor TFIID complex

Organism: Xenopus laevis
Source: Gene Ontology annotations
Aspect: cellular component
Evidence codes: IEA electronic annotation; ISS sequence or structural similarity; NAS non-traceable author statement

A complex composed of TATA binding protein (TBP) and TBP associated factors (TAFs); the total mass is typically about 800 kDa. Most of the TAFs are conserved across species. In TATA-containing promoters for RNA polymerase II (Pol II), TFIID is believed to recognize at least two distinct elements, the TATA element and a downstream promoter element. TFIID is also involved in recognition of TATA-less Pol II promoters. Binding of TFIID to DNA is necessary but not sufficient for transcription initiation from most RNA polymerase II promoters.

Genes annotated directly (2):
- tbp.L (TATA-box binding protein L homeolog): part of, NAS PMID:1641350; ISS
- taf8.S (TATA-box binding protein associated factor 8 S homeolog): part of, IEA; ISS

Genes annotated directly: part of, IEA (12):
- taf1.L (TATA-box binding protein associated factor 1 L homeolog)
- taf11.S (TATA-box binding protein associated factor 11 S homeolog)
- taf12.L (TATA-box binding protein associated factor 12 L homeolog)
- taf12.S (TATA-box binding protein associated factor 12 S homeolog)
- taf2.L (TATA-box binding protein associated factor 2 L homeolog)
- taf2.S (TATA-box binding protein associated factor 2 S homeolog)
- taf4.L (TATA-box binding protein associated factor 4 L homeolog)
- taf4.S (TATA-box binding protein associated factor 4 S homeolog)
- taf4b.S (TATA-box binding protein associated factor 4b S homeolog)
- taf6.L (TATA-box binding protein associated factor 6 L homeolog)
- taf6l.S (TATA-box binding protein associated factor 6 like S homeolog)
- taf7L.L (TATA-box binding protein associated factor 7 like L homeolog)

Identifier: GO:0005669
Parent terms: is a RNA polymerase II transcription regulator complex; part of RNA polymerase II, holoenzyme
